absent solitary pulmonary neuroendocrine cells
Mus musculus, Mouse Genome Informatics, Mammalian Phenotype annotations of single-gene genotypes

absence of the specialized non-ciliated, round- to oval-shaped epithelial cells found as solitary cells in the nasal respiratory epithelium and the mucosa of the larynx, trachea and bronchi up to the terminal bronchioles; PNECs are the first cell type to differentiate during early fetal lung development, produce amine (e.g. serotonin, 5-HT) and peptides (e.g. bombesin, calcitonin) with growth factor-like properties, and appear to be involved in processes ranging from lung development and respiratory physiology to repair, disease and carcinogenesis

Identifier: MP:0010917
Synonyms: absent bronchiolar Kulchitsky cell; absent Feyrter cell; absent Kulschitzky cells; absent Kultschitzky cell of bronchiole; absent PNECs; absent respiratory enterochromaffin cell
Parent terms: is a decreased solitary pulmonary neuroendocrine cell number

Genes whose perturbation gives this phenotype (1):
- Ascl1 (achaete-scute family bHLH transcription factor 1): Ascl1<tm1And>/Ascl1<tm1And> PMID:10952889
